Gene set: mature conventional dendritic cell differentiation
Species: Homo sapiens
Database: Harmonizome dataset GO Biological Process Annotations 2025
Description: The process in which antigen-activated dendritic cells acquire the specialized features of a mature conventional dendritic cell. Mature conventional dendritic cells upregulate the surface expression of MHC molecules, chemokine receptors and adhesion molecules, and increase the number of dendrites (cytoplasmic protrusions) in preparation for migration to lymphoid organs where they present antigen to T cells. (Gene Ontology, GO_0097029)
Link: http://amigo.geneontology.org/amigo/term/GO:0097029
Set type: biological process
Association: gene-biological process associations from curated gene annotations
Measurement: association by literature curation

Genes (5):
- F2RL1 (F2R like trypsin receptor 1)
- CCL19 (C-C motif chemokine ligand 19)
- LGALS9 (galectin 9)
- CCR7 (C-C motif chemokine receptor 7)
- PRTN3 (proteinase 3)
